Organism: Homo sapiens
Source: ChEA3 tissue library, skin
Content: genes co-expressed with the factor in samples of this tissue

Co-expressed genes (300):
WDR1, PTMS, ERF, RIC8A, CDC42EP1, VPS37C, DAPK3, MAPKAPK2, NACC1, CNOT3, TMEM184B, KLF16, VASP, NT5DC2, SCAF1, PCGF2, PTPN23, SART1, GSK3A, ZYX, CDK16, CALM3, PEA15, PCBP1, TFE3,
LASP1, CARM1, PFN1, ACTN4, MARK4, REXO1, ZNF865, ATN1, SF1, ATXN2L, HNRNPUL1, STRN4, MTA1, NECTIN2, PDLIM7, BAG6, HGH1, MLLT1, NCOR2, PRRC2A, RAB11B, SF3A2, ATXN7L3, TCF3, ZNF653,
PTBP1, SZRD1, RAB35, BCAR1, DAZAP1, EMD, PPRC1, GNAI2, BCL9L, NELFB, ARHGDIA, TEAD3, CACTIN, BOK, UBE2I, RALY, EVI5L, GNA12, GMEB2, SGTA, KLC2, KHSRP, SMARCB1, GADD45GIP1, MAP7D1,
DVL3, ELK1, MED25, PLCB3, DLGAP4, FXR2, ZNF777, AKIRIN1, PDAP1, HSF1, ACTN1, ABL1, CIZ1, B4GALT2, CTDNEP1, TICAM1, AP2A1, SRC, GLYR1, UBALD1, DBN1, ZC3H3, PTK7, FLNA, PLXNB2,
PSMD3, SH3GL1, ANKRD52, GNA11, RAB5C, GNB2, FBRS, SF3B4, ARF3, TMEM54, LMNB2, PRKACA, LRRC14, FZR1, WIZ, CNTROB, RAVER1, LLGL1, RELA, TLE5, ZNF787, PPP4C, UBE2J2, DCAF15, PPP5C,
MAP1S, SIX5, MID1IP1, U2AF2, CCDC85B, CHMP1A, CD151, MAPK7, ZFAND3, SPEG, HNRNPUL2-BSCL2, RBM42, CTB-50L17.10, MED16, ANTKMT, YKT6, SERPINH1, SORBS3, PRCC, FKBP8, YWHAH, SLC75A1, ELF4, MAP2K7, AKT1S1,
MEF2D, HNRNPAB, CSNK1G2, TNFRSF12A, MYH9, CHMP4B, EHD1, SLC12A4, PES1, HIRA, DTX3, DLST, HCFC1, FPGS, GDI1, ZDHHC18, R3HDM4, BASP1, ARHGAP23, LSM14B, PPP1R18, HDGF, DLG4, BTBD2, RAB1B,
PPP6R1, NLGN2, ZC3H7B, NPDC1, VARS1, CHERP, TRAF7, MBD3, SF3A1, CFL1, RNF26, SLC1A5, SUMO3, RARA, TNFRSF1A, DMPK, PBX2, KCTD17, TATDN2, ZNF598, PAK4, UBA1, FAM234A, PUF60, CHMP7,
CNOT12, SPINDOC, CDK11B, CRTC2, NDST1, ZNF574, PCNX3, MYL9, TPD52L2, GNAS, AHSA1, QSOX1, TMEM250, SYDE1, SENP3, ZMYND19, PPDPF, PRRC2B, CAPNS1, CIC, ATP6V0C, ZNF512B, TMEM259, DUSP8, WDR45B,
MAF1, DDX54, MBOAT7, GNB1, SCAMP4, GATAD2A, UBE2M, PTPA, OTUD5, EPN1, UBE2Z, SCYL1, CTIF, DGKZ, CHTF8, NCLN, BAHD1, MGRN1, ATG9A, PRKCSH, CASKIN2, CDC42BPB, STX5, LRFN4, TRIM28,
TAOK2, DAG1, NT5C, COTL1, UBAP1, SIN3B, GTF2F1, NUCB1, CHPF, POLDIP2, RP5-1187M17.10, SMARCD1, PACS1, SYMPK, EHD2, CLPTM1, GANAB, MLF2, SYVN1, ZBTB45, TMUB1, NCBP2AS2, DOHH, NYAP1, INPPL1,
ZNF219, FLII, FBXL19, FSCN1, PNPLA2, SLC2A4RG, GTPBP6, TMEM132A, MAP2K2, RABL6, ISY1-RAB43, MTA2, SYN1, PTOV1, PFKL, SLC35A2, GRINA, TAF6, LIME1, RNF126, PPP1R14B, TEAD2, P4HB, ARL8A, GJD3

Transcription factor: SRF (serum response factor)
